Organism: Mus musculus
Source: Gene Ontology annotations
Aspect: molecular function
Evidence codes: IEA electronic annotation; ISO sequence orthology; ISS sequence or structural similarity

Genes annotated directly (2):
- Fasn (fatty acid synthase): enables, IEA; ISS; ISO
- Mecr (mitochondrial trans-2-enoyl-CoA reductase): enables, IEA; ISS; ISO

GO term: enoyl-[acyl-carrier-protein] reductase (NADPH) activity
Catalysis of the reaction: a 2,3-saturated acyl-[ACP] + NADP+ = a (2E)-enoyl-[ACP] + H+ + NADPH.
Identifier: GO:0141148
Parent terms: is a enoyl-[acyl-carrier-protein] reductase [NAD(P)H] activity
